RESPONSE TO COGNITIVE-BEHAVIOURAL THERAPY IN MDD
Homo sapiens, Enrichr library GWAS Catalog 2025

Set type: genes mapped to variants associated with a trait
Resource: https://www.ebi.ac.uk/gwas

Genes (33):
ABLIM2, ACOX3, AFAP1, ANTXR2, ATP5MK, CALHM1, CALHM2, CALHM3, CCL24, CCL26, CFAP299, CNNM2, COL22A1, FAM135B, FGF5, HIP1, HTRA3, INA, METTL4, NDC80, NT5C2, PCGF6, PDCD11, POM121C, POR,
PRDM8, RHBDD2, RPEL1, SCN7A, SCN9A, SH3TC1, SPDYE5, TAF5
